GO term: protein dimerization activity
Species: Sus scrofa
Database: Gene Ontology annotations
Description: The formation of a protein dimer, a macromolecular structure consists of two noncovalently associated identical or nonidentical subunits.
Identifier: GO:0046983
Parent terms: is a protein binding
Child terms with annotated genes: protein homodimerization activity (449); protein heterodimerization activity (221)
Aspect: molecular function
Further genes annotated only to more specific terms: 590
Evidence codes: IEA electronic annotation; ISS sequence or structural similarity

Genes annotated directly (2):
- STAT3 (signal transducer and activator of transcription 3): enables, ISS
- STAT5B (signal transducer and activator of transcription 5B): enables, ISS

Genes annotated directly: enables, IEA (166):
A0A286ZVX9 A0A8W4FMJ7 ADD2 AHR AHRR AIFM1 ANO1 ANO3 ANO4 ANO5 ANO6 ANO9 APOE ARNT ARNT2 ASCL1 ASCL2 ASCL4 ASCL5 ASMTL ATOH1 ATOH7 ATOH8 BHLHA15 BHLHA9
BHLHE22 BHLHE23 BHLHE40 BHLHE41 BMAL1 BMAL2 BTRC CCDC88C CCL11 CLOCK DSC2 E2F1 E2F2 E2F3 E2F4 E2F5 E2F6 EPAS1 F1SBB9 FBXW11 FERD3L FIGLA GARS1 HAND1 HAND2
HELT HES1 HES2 HES3 HES4 HES5 HES6 HES7 HEY1 HEY2 HEYL HIF1A HIF3A HPS1 ID1 ID2 ID3 ID4 IL10 LOC110258194 LYL1 MAX MEF2A MEF2B MEF2C
MEF2D MEIOSIN MESP1 MESP2 MGA MITF MLX MLXIP MLXIPL MNT MSC MSGN1 MXD1 MXD3 MXD4 MXI1 MYC MYCN MYF5 MYF6 MYOD1 MYOG NARS1 NCOA1 NCOA2
NCOA3 NEUROD1 NEUROD2 NEUROD4 NEUROD6 NEUROG1 NEUROG2 NEUROG3 NHLH1 NHLH2 NPAS1 NPAS2 NPAS3 NPAS4 NSMCE1 OLIG1 OLIG2 OLIG3 POLR1C POLR1D POLR2C POLR2J PPP3CA PPP3CB PTF1A
PYCARD RILP RILPL1 RILPL2 SCX SIM1 SIM2 SLC4A11 SOHLH2 SPEF2 SREBF1 SREBF2 SRF ST13 STRA8 TAL1 TCF12 TCF15 TCF21 TCF23 TCF24 TCF3 TCF4 TCFL5 TFAP4
TFE3 TFEB TFEC THAP12 TWIST1 TWIST2 USF1 USF2 USF3 VWF ZBED1 ZBED10 ZBED4 ZBED6 ZMYM1 ZNF862
